Parkinson's disease 14
Homo sapiens, Rat Genome Database disease ontology annotations

A late-onset Parkinson disease that has material basis in homozygous mutation in the PLA2G6 gene on chromosome 22q13.

Identifier: DOID:0060900
Synonyms: autosomal recessive Parkinson's disease 14; autosomal recessive Parkinson disease 14; PARK14
Parent terms: is a autosomal recessive disease; is a late onset Parkinson's disease; is a dystonia
Evidence codes: EXP inferred from experiment; IAGP association of genotype and phenotype; ISS sequence or structural similarity

Genes annotated directly (2):
- PLA2G6 (phospholipase A2 group VI): IAGP from ClinVar; IAGP from OMIM; IAGP from ClinVar PMID:16199547; 13 more
- SLC39A14 (solute carrier family 39 member 14): EXP from CTD PMID:36152728
